Disease: Hyperhomocysteinemia
Species: Homo sapiens
Database: DisGeNET, curated associations
UMLS: C0598608
Class: Disease or Syndrome

Associated genes (11):
- CBS (cystathionine beta-synthase): score 0.60; CTD; 3 papers
- MTHFR (methylenetetrahydrofolate reductase): score 0.40; CTD; 11 papers
- MTRR (5-methyltetrahydrofolate-homocysteine methyltransferase reductase): score 0.37; CTD; 2 papers
- PON1 (paraoxonase 1): score 0.36; CTD; 2 papers
- TNF (tumor necrosis factor): score 0.34; CTD; 1 papers
- CASP1 (caspase 1): score 0.31; CTD; 1 papers
- DES (desmin): score 0.30; CTD; 1 papers
- NPHS1 (NPHS1 adhesion molecule, nephrin): score 0.30; CTD; 1 papers
- GNMT (glycine N-methyltransferase): score 0.30; CTD; 1 papers
- PYCARD (PYD and CARD domain containing): score 0.30; CTD; 1 papers
- SLC46A1 (solute carrier family 46 member 1): score 0.30; CTD; 1 papers
